neuromuscular junction
Xenopus tropicalis, Gene Ontology annotations

The junction between the axon of a motor neuron and a muscle fiber. In response to the arrival of action potentials, the presynaptic button releases molecules of neurotransmitters into the synaptic cleft. These diffuse across the cleft and transmit the signal to the postsynaptic membrane of the muscle fiber, leading to a change in post-synaptic potential.

Identifier: GO:0031594
Parent terms: is a synapse
Aspect: cellular component
Evidence codes: IBA biological aspect of ancestor; IEA electronic annotation

Genes annotated directly (4):
- dlg1 (discs, large homolog 1): located in, IEA | is active in, IBA
- dlg2 (discs large homolog 2): located in, IEA | is active in, IBA
- dlg3 (discs, large homolog 3): located in, IEA
- dlg4 (discs, large homolog 4): located in, IEA | is active in, IBA

Genes annotated directly: is active in, IBA (11):
fchsd1 fchsd2 nhsl1 pdzrn3 rapsn snta1 syngr3 syngr4 unc13a unc13b unc13c
